Organism: Homo sapiens
Source: Enrichr library Rare Diseases AutoRIF ARCHS4 Predictions
Set type: genes associated with a disease
Resource: https://amp.pharm.mssm.edu/geneshot/

Genes (200):
ACOD1 ADA2 ADORA2A ADPRH AMPD3 APOL3 ARAP1 ARHGAP30 ARID5A BATF BCL3 C1QA C1QC C3AR1 CAPG CASP5 CCL3L3 CCR1 CCR5 CCRL2 CD14 CD163 CD274 CD4 CD40
CD48 CD53 CD68 CEBPB CH507-9B2.1 CHMP4B CMPK2 CREG1 CSF1R CSK CTSB CTSH CTSS CTSZ CXCL16 CYBA CYTH1 CYTH4 DHX58 DUSP2 DUSP5 EFHD2 EHD1 ELF4 ELL
EMILIN2 EPSTI1 FCER1G FCGRT FERMT3 FLVCR2 FMNL1 FTL GBP1 GBP2 GMIP GPR132 GPR84 GPSM3 GRAMD1A GRN HCK HCLS1 HELZ2 HLA-A HLA-B HLA-DPB1 HLA-DRB1 HLA-E ICAM1
IFI30 IFI35 IFIH1 IFNGR2 IL10RA IL15RA IL1RN IL27 IL4R IRF1 IRF5 IRF7 IRF9 ISG20 ITGAX LACTB LAP3 LAPTM5 LCP1 LCP2 LGALS9 LILRB1 LILRB2 LILRB3 LILRB4
LILRB5 LITAF LSP1 LYN MAN2B1 MAPKAPK2 MGAT1 MMP19 MMP9 MOB3C MSC MX2 MYO1G MYO9B NCF1 NCF1C NCF2 NCKAP1L NFKB1 NFKB2 NFKBIE NINJ1 NLRC5 NOD2 NPL
OAS1 OAS2 OASL OGFR OSCAR PARP10 PARP12 PFKFB3 PIK3AP1 PIK3R5 PILRA PIM3 PLAUR PLEKHO1 PLEKHO2 PML PPP1R18 PRKCD PSAP PTPN1 PTPN6 RAB7B RAPGEF1 RASSF5 RELB
RHOG RNF19B RPS6KA1 RUNX3 SBNO2 SECTM1 SH3BP1 SIGLEC1 SIGLEC9 SIRPA SLAMF1 SLAMF7 SLC15A3 SLC2A6 SLC43A2 SOCS1 SOCS3 SPHK1 SPI1 SQOR SRC STAT5A STAT6 STX11 STXBP2
SUSD6 TAP1 TCIRG1 TFEB THEMIS2 TICAM1 TLR2 TNF TNFAIP2 TNFAIP8 TNFRSF14 TNFRSF1B TNIP1 TOM1 TRAF1 TRIM25 TSPAN33 TYMP TYROBP UNC93B1 VASP VAV1 WAS ZC3H12A ZNFX1

Gene set: Sialadenitis
